Organism: Homo sapiens
Source: Harmonizome dataset GeneSigDB Published Gene Signatures
Set type: PubMedID
Association: gene-PubMedID associations by PubMedID of publication reporting gene signature
Measurement: association by data aggregation

Genes (19):
- SERPINI2 (serpin family I member 2)
- SCD (stearoyl-CoA desaturase)
- SCHIP1 (schwannomin interacting protein 1)
- MYBBP1A (MYB binding protein 1a)
- MKNK2 (MAPK interacting serine/threonine kinase 2)
- RPS24 (ribosomal protein S24)
- NME1 (NME/NM23 nucleoside diphosphate kinase 1)
- CCL8 (C-C motif chemokine ligand 8)
- INSL6 (insulin like 6)
- ISL2 (ISL LIM homeobox 2)
- PEX3 (peroxisomal biogenesis factor 3)
- LRG1 (leucine rich alpha-2-glycoprotein 1)
- SPRR1A (small proline rich protein 1A)
- KIFAP3 (kinesin associated protein 3)
- SERF2 (small EDRK-rich factor 2)
- AFP (alpha fetoprotein)
- POMP (proteasome maturation protein)
- NEUROD4 (neuronal differentiation 4)
- CFL1 (cofilin 1)

Set: 15148361-Table1
Study: PMID:15148361
Link: http://genesigdb.org/genesigdb/signaturedetail.jsp?signatureId=15148361-Table1
